Activin receptor type IB (ACVR1B)
Therapeutic Target Database, patented-recorded target

Gene: ACVR1B
Synonyms: Serine/threonine-protein kinase receptor R2; SKR2; Activin receptor-like kinase 4; Activin receptor type-1B; ALK4; ALK-4; ACVRLK4; ACTR-IB
Class: Kinase
EC number: EC 2.7.11.30
Function: Transduces the activin signal from the cell surface to the cytoplasm and is thus regulating a many physiological and pathological processes including neuronal differentiation and neuronal survival, hair follicle development and cycling, FSH production by the pituitary gland, wound healing, extracellular matrix production, immunosuppression and carcinogenesis. Activin is also thought to have a paracrine or autocrine role in follicular development in the ovary. Within the receptor complex, type-2 receptors (ACVR2A and/or ACVR2B) act as a primary activin receptors whereas the type-1 receptors like ACVR1B act as downstream transducers of activin signals. Activin binds to type-2 receptor at the plasma membrane and activates its serine-threonine kinase. The activated receptor type-2 then phosphorylates and activates the type-1 receptor such as ACVR1B. Once activated, the type-1 receptor binds and phosphorylates the SMAD proteins SMAD2 and SMAD3, on serine residues of the C-terminal tail. Soon after their association with the activin receptor and subsequent phosphorylation, SMAD2 and SMAD3 are released into the cytoplasm where they interact with the common partner SMAD4. This SMAD complex translocates into the nucleus where it mediates activin-induced transcription. Inhibitory SMAD7, which is recruited to ACVR1B through FKBP1A, can prevent the association of SMAD2 and SMAD3 with the activin receptor complex, thereby blocking the activin signal. Activin signal transduction is also antagonized by the binding to the receptor of inhibin-B via the IGSF1 inhibin coreceptor. ACVR1B also phosphorylates TDP2. Transmembrane serine/threonine kinase activin type-1 receptor forming an activin receptor complex with activin receptor type-2 (ACVR2A or ACVR2B).

Drugs by highest clinical status
Patented: US9682983, 1 (inhibitor); BDBM108945 (inhibitor); US10030004, Compound 19 (inhibitor); US9682983, 33 (inhibitor); US10030004, Compound 33 (inhibitor); US10030004, Compound 11a (inhibitor)
Investigative: PMID23639540C13r (inhibitor); PMID23639540C13d (inhibitor)
